Organism: Rattus norvegicus
Source: Gene Ontology annotations
Aspect: molecular function
Evidence codes: IEA electronic annotation; ISO sequence orthology; ISS sequence or structural similarity

Genes annotated directly (6):
- Brip1 (BRCA1 interacting DNA helicase 1): enables, ISO
- Ddx11 (DEAD/H-box helicase 11): enables, ISO
- Dhx36 (DEAH-box helicase 36): enables, ISS; IEA; ISO
- Dhx9 (DExH-box helicase 9): enables, IEA; ISO
- Hltf (helicase-like transcription factor): enables, ISO
- Pif1 (PIF1 5'-to-3' DNA helicase): enables, IEA

GO term: G-quadruplex unwinding activity
Unwinding G-quadruplex structures in nucleic acids. A G-quadruplex is a specialized structure formed in DNA/RNA when sequences rich in guanine (G) assemble into a unique four-stranded arrangement.
Identifier: GO:0160225
Synonyms: G-quadruplex resolving activity; G4 unwinding activity
Parent terms: is a catalytic activity, acting on a nucleic acid
